microRNA set: GCCUCCC
Species: Homo sapiens
Database: miEAA, miRBase Seed family mature

microRNAs (1):
- hsa-miR-6778-3p
